GeneRIF Biological Term Annotations
Organism: Homo sapiens
Source: Harmonizome
Statements describing functions of genes distilled from biomedical publications

csfinduced: CEBPB, HCK
irak4deficient: IRAK4, MYD88, TLR4
mir3148: MIR3148, TLR7
membraneendoplasmic: ORAI1, STIM1
mir12255p: MIR1225, MIR1915, PAX2, PROM1, TLR2
formylmetleuphe: ITGA4, ITGB1
cdc55: PPP2R2A, PPP2R2B
moesindependent: EZR, MSN, RDX
b56delta: ATM, PPP2R5C, PPP2R5D
caveolin12: CAV1, CAV2, ESR1
formationsuv420: KMT5B, KMT5C
cdk2cyclina: CDKN1A, CDKN1B
longevityassociated: AKT1, IGF1, IGF1R
congenitally: EDAR, GJB2, HLA-G, NPPB, PAX9
moesinlselectincam: MSN, SELL
acyloxy: LIF, STAT3
b1ar: ADRB1, ADRB2, GNAS
chromo: CHD4, MORF4L1, SCML2
cd11cd18: ITGAM, ITGB2, SYK
ccdc40: CCDC39, CCDC40
hip14l: ZDHHC13, ZDHHC17
spindleshaped: ARHGEF2, KIT, MAPK1, PTAFR, ZEB1
longevityassurance: CERS5, MAPK14, PPP1CA
apoptosisinductor: ATF4, ATF6, XBP1
b1rinduced: MAPK1, MAPK3
tip60pontin: CD82, KAT5, RUVBL1
obesitysusceptibility: FTO, OPRD1
cdki: CDKN1B, CCN2
cul7fbw8: CUL7, FBXW8, TBC1D3
carrierstate: ACE, APOE, ICAM1, IL6, MTHFR, PON1
